Gene set: PMC3234268__F5
Species: Homo sapiens
Database: Harmonizome dataset PFOCR Pathway Figure Associations 2024
Description: Genome Characterization of the Oleaginous Fungus Mortierella alpina (Pathway Figure Optical Character Recognition, )
Study: PMC3234268
Link: https://pfocr.wikipathways.org/figures/PMC3234268__F5.html
Set type: pathway
Association: protein-pathway associations extracted from figures in published literature
Measurement: association by literature curation

Genes (16):
- ACAT2 (acetyl-CoA acetyltransferase 2)
- GLYCTK (glycerate kinase)
- RPE (ribulose-5-phosphate-3-epimerase)
- RPIA (ribose 5-phosphate isomerase A)
- CDIPT (CDP-diacylglycerol--inositol 3-phosphatidyltransferase)
- HMGCS2 (3-hydroxy-3-methylglutaryl-CoA synthase 2)
- PGLS (6-phosphogluconolactonase)
- ACLY (ATP citrate lyase)
- PGD (phosphogluconate dehydrogenase)
- CERS4 (ceramide synthase 4)
- ACD (ACD shelterin complex subunit and telomerase recruitment factor)
- ELOVL2 (ELOVL fatty acid elongase 2)
- GPI (glucose-6-phosphate isomerase)
- LSS (lanosterol synthase)
- SMO (smoothened, frizzled class receptor)
- ACOT2 (acyl-CoA thioesterase 2)
